# Mesangial cells, Kidney

Organism: Homo sapiens
Source: ScType database
Tissue: Kidney

Expressed markers (16):
ARID5B, TBX18, CCR7, PAWR, GATA3, LAMA4, TEK, PDGFRB, SERPINE2, ITGA8, LGALS1, REN, FN1, PDGFB, THY1, ZEB2
